endoplasmic reticulum to Golgi vesicle-mediated transport
Candida albicans SC5314, Gene Ontology annotations

The directed movement of substances from the endoplasmic reticulum (ER) to the Golgi, mediated by COP II vesicles. Small COP II coated vesicles form from the ER and then fuse directly with the cis-Golgi. Larger structures are transported along microtubules to the cis-Golgi.

Identifier: GO:0006888
Synonyms: anterograde (ER to Golgi) transport; anterograde transport, endoplasmic reticulum to Golgi; anterograde transport, ER to Golgi; anterograde vesicle-mediated transport, endoplasmic reticulum to Golgi; anterograde vesicle-mediated transport, ER to Golgi; endoplasmic reticulum to Golgi transport
Parent terms: is a intracellular transport; is a Golgi vesicle transport
Child terms with annotated genes: COPII-coated vesicle budding (9)
Aspect: biological process
Evidence codes: IBA biological aspect of ancestor; IEA electronic annotation; IGI genetic interaction; IMP mutant phenotype; ISS sequence or structural similarity

Genes annotated directly (8):
- TCA17: acts upstream of or within, IEA | involved in, IBA
- TIP20 (Tip20p): acts upstream of or within, IEA | involved in, IBA
- YPT1 (Rab family GTPase): acts upstream of or within, IMP PMID:16178371
- CAALFM_CR10390WA (TRAPP subunit): acts upstream of or within, IGI with SGD:S000002880 PMID:20949076 | involved in, IBA
- CHS7 (Chs7p): acts upstream of or within, ISS PMID:16079341
- CAALFM_C701740CA (uncharacterized protein): acts upstream of or within, IEA | involved in, IBA
- SEC18 (AAA family ATPase): acts upstream of or within, IGI with SGD:S000000284 PMID:8212895
- SAR1 (Arf family GTPase): acts upstream of or within, IGI with SGD:S000006139 PMID:11921090; IEA | involved in, IBA

Genes annotated directly: acts upstream of or within, IEA (7):
- CAALFM_C701660CA (uncharacterized protein)
- SEC24 (COPII subunit)
- PGA63 (Pga63p)
- CAALFM_C307350WA (uncharacterized protein)
- SEC23 (GTPase-activating protein)
- CAALFM_C302080WA (uncharacterized protein)
- CAALFM_C203410WA (uncharacterized protein)

Genes annotated directly: involved in, IBA (42):
CAALFM_C503140CA, CAALFM_CR05700CA, SEC12, YKT6, SEC27, ERV46, CAALFM_C111600WA, GYP8, RET2, CAALFM_C209680WA, CAALFM_C406810CA, CAALFM_C205290CA, CAALFM_C500080CA, CAALFM_C307130WA, USO1, AGE2, TRS33, TRS20, SEC22, BET2, CAALFM_C100660CA, CAALFM_C102160WA, SEC21, EMP46, CAALFM_C207810WA,
SEC26, CAALFM_C304780CA, CAALFM_C202800WA, CAALFM_C205800CA, BET4, CAALFM_C102510WA, CAALFM_C301720CA, CAALFM_C202410WA, CAALFM_C400410WA, TIP1, EMP24, ERV25, CSH3, ERP5, CAALFM_C202870WA, GEA2, BET5

Further genes annotated to more specific terms (1):
- SEC13 (GTPase-activating protein)
